response to oxidative stress
Bos taurus, Gene Ontology annotations

Any process that results in a change in state or activity of a cell or an organism (in terms of movement, secretion, enzyme production, gene expression, etc.) as a result of oxidative stress, a state often resulting from exposure to high levels of reactive oxygen species, e.g. superoxide anions, hydrogen peroxide (H2O2), and hydroxyl radicals.

Identifier: GO:0006979
Parent terms: is a response to stress
Child terms with annotated genes: response to reactive oxygen species (75); response to hydroperoxide (6); cellular response to oxidative stress (111); detection of oxidative stress (1); response to photooxidative stress (1)
Aspect: biological process
Evidence codes: IBA biological aspect of ancestor; IEA electronic annotation; ISS sequence or structural similarity

Genes annotated directly (10):
- ERCC1 (ERCC excision repair 1, endonuclease non-catalytic subunit): involved in, IEA; ISS
- ERCC3 (ERCC excision repair 3, TFIIH core complex helicase subunit): involved in, ISS; IEA
- GCLM (glutamate-cysteine ligase modifier subunit): involved in, ISS; IEA
- GPX4 (glutathione peroxidase 4): involved in, IEA; ISS
- HMOX1 (heme oxygenase 1): involved in, IBA; IEA
- PARK7 (Parkinsonism associated deglycase): involved in, ISS; IBA; IEA
- PRDX1 (peroxiredoxin 1): involved in, ISS; IBA
- PRDX2 (peroxiredoxin 2): involved in, IBA; IEA
- PRDX3 (peroxiredoxin 3): involved in, IBA; IEA
- THG1L (tRNA-histidine guanylyltransferase 1 like): involved in, IEA; ISS

Genes annotated directly: involved in, IEA (56):
- DGKK (diacylglycerol kinase kappa)
- TRIM32 (tripartite motif containing 32)
- SELENOK (selenoprotein K)
- RIPK1 (receptor interacting serine/threonine kinase 1)
- GPX3 (glutathione peroxidase 3)
- CHEK2 (checkpoint kinase 2)
- SIRT1 (sirtuin 1)
- BLOC1S6 (biogenesis of lysosomal organelles complex 1 subunit 6)
- PSMB5 (proteasome 20S subunit beta 5)
- MSRB3 (methionine sulfoxide reductase B3)
- A0AAA9S7P6
- OGG1 (8-oxoguanine DNA glycosylase)
- USP25 (ubiquitin specific peptidase 25)
- UBR4 (ubiquitin protein ligase E3 component n-recognin 4)
- DUOX1 (dual oxidase 1)
- PNKP (polynucleotide kinase 3'-phosphatase)
- A0AAA9TM82
- DUOX2 (dual oxidase 2)
- TXNRD3 (thioredoxin reductase 3)
- PXDN (peroxidasin)
- SRXN1 (sulfiredoxin 1)
- GPX5 (glutathione peroxidase 5)
- PSMA5 (proteasome 20S subunit alpha 5)
- TXNIP (thioredoxin interacting protein)
- NQO1 (NAD(P)H quinone dehydrogenase 1)
- PSMA6 (proteasome 20S subunit alpha 6)
- TPO (thyroid peroxidase)
- CHRNA4 (cholinergic receptor nicotinic alpha 4 subunit)
- ABL1 (ABL proto-oncogene 1, non-receptor tyrosine kinase)
- PSMB2 (proteasome 20S subunit beta 2)
- GPX7 (glutathione peroxidase 7)
- GPX2 (glutathione peroxidase 2)
- ERCC6 (ERCC excision repair 6, chromatin remodeling factor)
- MSRB2 (methionine sulfoxide reductase B2)
- MPO (myeloperoxidase)
- NAPRT (nicotinate phosphoribosyltransferase)
- CYGB (cytoglobin)
- TXNRD1 (thioredoxin reductase 1)
- PSMB1 (proteasome 20S subunit beta 1)
- GPX1 (glutathione peroxidase 1)
- PTGS1 (prostaglandin-endoperoxide synthase 1)
- GPX8 (glutathione peroxidase 8 (putative))
- CAT (catalase)
- KCMF1 (potassium channel modulatory factor 1)
- PRDX5 (peroxiredoxin 5)
- LPO (lactoperoxidase)
- LRRK2 (leucine rich repeat kinase 2)
- NFE2L2 (NFE2 like bZIP transcription factor 2)
- NXNL1 (nucleoredoxin like 1)
- OXSR1 (oxidative stress responsive kinase 1)
- PSMB4 (proteasome 20S subunit beta 4)
- TXNRD2 (thioredoxin reductase 2)
- PSMA1 (proteasome 20S subunit alpha 1)
- ATE1 (arginyltransferase 1)
- PSMB7 (proteasome 20S subunit beta 7)
- PTGS2 (prostaglandin-endoperoxide synthase 2)

Genes annotated directly: involved in, IBA (4):
- PRDX4 (peroxiredoxin 4)
- OXR1 (oxidation resistance 1)
- MEAK7 (MTOR associated protein, eak-7 homolog)
- TLDC2 (TBC/LysM-associated domain containing 2)

Genes annotated directly: involved in, ISS (5):
- BANF1 (barrier to autointegration nuclear assembly factor 1)
- ERCC2 (ERCC excision repair 2, TFIIH core complex helicase subunit)
- ERCC8 (ERCC excision repair 8, CSA ubiquitin ligase complex subunit)
- IDH1 (isocitrate dehydrogenase (NADP(+)) 1)
- PSIP1 (PC4 and SFRS1 interacting protein 1)

Further genes annotated to more specific terms (102):
- A0AAF6YHR7
- A0AAF6YN83
- ABL2 (ABL proto-oncogene 2, non-receptor tyrosine kinase)
- ADPRS (ADP-ribosylserine hydrolase)
- AMBP (alpha-1-microglobulin/bikunin precursor)
- ANKZF1 (ankyrin repeat and zinc finger peptidyl tRNA hydrolase 1)
- APOA4 (apolipoprotein A4)
- APOD (apolipoprotein D)
- AQP1 (aquaporin 1)
- ATF2 (activating transcription factor 2)
- ATF4 (activating transcription factor 4)
- ATP13A2 (ATPase cation transporting 13A2)
- BRF2 (BRF2 RNA polymerase III transcription initiation factor subunit)
- CCS (copper chaperone for superoxide dismutase)
- COA8 (cytochrome c oxidase assembly factor 8)
- CRYGD (crystallin gamma D)
- CUL3 (cullin 3)
- CYP1B1 (cytochrome P450 family 1 subfamily B member 1)
- DAPK1 (death associated protein kinase 1)
- ECT2 (epithelial cell transforming 2)
- EDN1 (endothelin 1)
- EDNRA (endothelin receptor type A)
- EIF2S1 (eukaryotic translation initiation factor 2 subunit alpha)
- ERCC6L2 (ERCC excision repair 6 like 2)
- ETV5 (ETS variant transcription factor 5)
- F1MNQ4
- FABP1 (fatty acid binding protein 1)
- FANCC (FA complementation group C)
- FER (FER tyrosine kinase)
- FKBP1B (FKBP prolyl isomerase 1B)
- FOS (Fos proto-oncogene, AP-1 transcription factor subunit)
- FOXO1 (forkhead box O1)
- FOXO3 (forkhead box O3)
- FOXP3 (forkhead box P3)
- G6PD (glucose-6-phosphate dehydrogenase)
- GSR (glutathione-disulfide reductase)
- HDAC6 (histone deacetylase 6)
- HIF1A (hypoxia inducible factor 1 subunit alpha)
- HTRA2 (HtrA serine peptidase 2)
- HYAL1 (hyaluronidase 1)
- HYAL2 (hyaluronidase 2)
- IL6 (interleukin 6)
- LONP1 (lon peptidase 1, mitochondrial)
- MAPK13 (mitogen-activated protein kinase 13)
- MAPK7 (mitogen-activated protein kinase 7)
- MB (myoglobin)
- MGST1 (microsomal glutathione S-transferase 1)
- MMP3 (matrix metallopeptidase 3)
- MSRA (methionine sulfoxide reductase A)
- MT3 (metallothionein 3)
- NET1 (neuroepithelial cell transforming 1)
- NFE2L1 (NFE2 like bZIP transcription factor 1)
- OSER1 (oxidative stress responsive serine rich 1)
- PDK2 (pyruvate dehydrogenase kinase 2)
- PEX12 (peroxisomal biogenesis factor 12)
- PEX5 (peroxisomal biogenesis factor 5)
- PHKG1 (phosphorylase kinase catalytic subunit gamma 1)
- PJVK (pejvakin)
- PLA2R1 (phospholipase A2 receptor 1)
- PLEKHA1 (pleckstrin homology domain containing A1)
- PNPT1 (polyribonucleotide nucleotidyltransferase 1)
- PPARGC1A (PPARG coactivator 1 alpha)
- PPEF2 (protein phosphatase with EF-hand domain 2)
- PPIA (peptidylprolyl isomerase A)
- PPIF (peptidylprolyl isomerase F)
- PRDX6 (peroxiredoxin 6)
- PRKCD (protein kinase C delta)
- PRKD1 (protein kinase D1)
- PRR5L (proline rich 5 like)
- PTPRN (protein tyrosine phosphatase receptor type N)
- PYCR1 (pyrroline-5-carboxylate reductase 1)
- PYCR2 (pyrroline-5-carboxylate reductase 2)
- PYROXD1 (pyridine nucleotide-disulphide oxidoreductase domain 1)
- RAD52 (RAD52 homolog, DNA repair protein)
- RELA (RELA proto-oncogene, NF-kB subunit)
- RHOB (ras homolog family member B)
- RIPK3 (receptor interacting serine/threonine kinase 3)
- RLIG1 (RNA 5'-phosphate and 3'-OH ligase 1)
- RNF112 (ring finger protein 112)
- ROMO1 (reactive oxygen species modulator 1)
- SESN2 (sestrin 2)
- SETX (senataxin)
- SIRT2 (sirtuin 2)
- SLC25A24 (solute carrier family 25 member 24)
- SLC4A11 (solute carrier family 4 member 11)
- SNCA (synuclein alpha)
- SOD1 (superoxide dismutase 1)
- SOD2 (superoxide dismutase 2)
- SOD3 (superoxide dismutase 3)
- SRC (SRC proto-oncogene, non-receptor tyrosine kinase)
- STK24 (serine/threonine kinase 24)
- STK26 (serine/threonine kinase 26)
- STX2 (syntaxin 2)
- TET1 (tet methylcytosine dioxygenase 1)
- TMEM161A (transmembrane protein 161A)
- TNFAIP3 (TNF alpha induced protein 3)
- TRPA1 (transient receptor potential cation channel subfamily A member 1)
- TRPM2 (transient receptor potential cation channel subfamily M member 2)
- UCP1 (uncoupling protein 1)
- WNT16 (Wnt family member 16)
- ZC3H12A (zinc finger CCCH-type containing 12A)
- ZNF580 (zinc finger protein 580)
